Organism: Candida albicans SC5314
Source: Gene Ontology annotations
Aspect: biological process
Evidence codes: IEA electronic annotation

Genes annotated directly (1):
- UBP13 (ubiquitin-specific protease): acts upstream of or within, IEA

GO term: protein K48-linked deubiquitination
A protein deubiquitination process in which a K48-linked ubiquitin chain, i.e. a polymer of ubiquitin formed by linkages between lysine residues at position 48 of the ubiquitin monomers, is removed from a protein.
Identifier: GO:0071108
Parent terms: is a protein deubiquitination
